Organism: Homo sapiens
Source: Rat Genome Database disease ontology annotations
Evidence codes: EXP inferred from experiment; IAGP association of genotype and phenotype; IDA direct assay; IMP mutant phenotype; ISO sequence orthology; ISS sequence or structural similarity

Genes annotated directly (9):
- GBA1 (glucosylceramidase beta 1): EXP from CTD PMID:10757640; IAGP from ClinVar; IAGP from ClinVar PMID:10079102; 127 more
- ACE (angiotensin I converting enzyme): EXP from CTD PMID:12359135
- SNCA (synuclein alpha): EXP from CTD PMID:19576930
- CHIT1 (chitinase 1): EXP from CTD PMID:17464953; IDA PMID:27056270
- PKLR (pyruvate kinase L/R): IAGP PMID:9677056
- IL4 (interleukin 4): ISO PMID:21223590
- PRX (periaxin): IAGP from ClinVar PMID:11133365
- ELP1 (elongator acetyltransferase complex subunit 1): IAGP from ClinVar PMID:28492532
- TNF (tumor necrosis factor): severity, IAGP PMID:15919211

Further genes annotated to more specific terms (2):
- MSH6 (mutS homolog 6)
- PSAP (prosaposin)

Disease: Gaucher's disease
A sphingolipidosis characterized by deficiency of the enzyme glucocerebrosidase which results in the accumulation of harmful quantities of the glycolipid glucocerebroside throughout the body, especially within the bone marrow, spleen and liver.
Identifier: DOID:1926
Synonyms: acid beta-glucosidase deficiency; acid beta-glucosidase deficiency disease; cerebroside lipidosis syndrome; chronic Gaucher disease; Gaucher disease; Gauchers Disease
Parent terms: is a sphingolipidosis
Child terms with annotated genes: Gaucher's disease type I (2); Gaucher's disease type II (2); Gaucher's disease type III (1); Gaucher's disease perinatal lethal (1); atypical Gaucher's disease due to saposin C deficiency (1)
